Organism: Homo sapiens
Source: DisGeNET, all sources
Class: Disease or Syndrome

Score 0.3 or more (34):
ADORA1, ALOX5, ATF3, C3, SERPINH1, EDN1, FOS, GABRA6, CXCL2, HSPD1, ICAM1, IGF1, IL1B, IL6, IL6ST, CXCR2, IL11, JUNB, MMP9, NGF, PLAT, PLAU, PLD1, S100A5, CCL2,
CCL7, SOD2, STAT3, TNFAIP6, XDH, FGF21, IL22, SMOX, SPHK2

Score 0.1 to 0.3 (1):
- IL6R (interleukin 6 receptor)

Disease: Thrombotic Infarction, Middle Cerebral Artery
UMLS: C0751848
